Organism: Homo sapiens
Source: DSigDB
Evidence: kinase inhibitor profiling, Roche panel

Targets (1):
- JAK2 (Janus kinase 2): Ki 12.5893 nM

Compound: Kinome_3589
